FOXM1 (forkhead box M1)
Homo sapiens, TFLink, small-scale evidence

Targets (27):
- BTG2 (BTG anti-proliferation factor 2): chromatin immunoprecipitation assay, inferred by curator [GTRD, TRRUST]; PMID 29087512, 27924024, 19615363
- AXIN2 (axin 2): chromatin immunoprecipitation assay, inferred by curator [GTRD, IntAct_via_DoRothEA]; PMID 22014570, 27924024, 24234451
- MYC (MYC proto-oncogene, bHLH transcription factor): chromatin immunoprecipitation assay, inferred by curator [FANTOM4_via_DoRothEA, GTRD, IntAct_via_DoRothEA, ReMap, TFe_via_DoRothEA, TRRUST]; PMID 23804320, 22014570, 22458515, 20658516, 24234451, 29126285 and 5 more
- VEGFA (vascular endothelial growth factor A): chromatin immunoprecipitation assay, inferred by curator [GTRD, TFe_via_DoRothEA, TRRUST]; PMID 21860419, 22458515, 29087512, 27924024
- SFTPB (surfactant protein B): inferred by curator [TRRUST]; PMID 29087512, 12161428
- FGB (fibrinogen beta chain): chromatin immunoprecipitation assay, inferred by curator [GTRD, TRRUST]; PMID 15737987, 29087512, 27924024
- CDC6 (cell division cycle 6): chromatin immunoprecipitation assay, inferred by curator [GTRD, ReMap, TRRUST]; PMID 29126285, 29087512, 24583551, 27924024
- CYP3A4 (cytochrome P450 family 3 subfamily A member 4): inferred by curator [TRRUST]; PMID 15100175, 29087512
- CDKN2A (cyclin dependent kinase inhibitor 2A): chromatin immunoprecipitation assay, inferred by curator [GTRD, TRRUST]; PMID 27924024, 29087512, 22461910
- CDC25A (cell division cycle 25A): chromatin immunoprecipitation assay, inferred by curator [GTRD, ReMap, TFe_via_DoRothEA, TRRUST]; PMID 29126285, 22458515, 23240008, 27924024, 29087512
- CYP7A1 (cytochrome P450 family 7 subfamily A member 1): inferred by curator [ORegAnno]; PMID 15933209, 26578589
- LEF1 (lymphoid enhancer binding factor 1): chromatin immunoprecipitation assay, inferred by curator [GTRD, IntAct_via_DoRothEA]; PMID 22014570, 27924024, 24234451
- AR (androgen receptor): inferred by curator [TRRUST]; PMID 29087512, 24583551
- BRIP1 (BRCA1 interacting DNA helicase 1): chromatin immunoprecipitation assay, inferred by curator [GTRD, ReMap, TRRUST]; PMID 29087512, 23108394, 29126285, 27924024
- KRT15 (keratin 15): chromatin immunoprecipitation assay, inferred by curator [GTRD, TRRUST]; PMID 22761689, 29087512, 27924024
- PROC (protein C, inactivator of coagulation factors Va and VIIIa): inferred by curator [ORegAnno]; PMID 15933209, 26578589
- CDC25B (cell division cycle 25B): chromatin immunoprecipitation assay, inferred by curator [GTRD, ReMap, TFe_via_DoRothEA, TRRUST]; PMID 29126285, 22458515, 19276163, 27924024, 29087512
- G6PC1 (glucose-6-phosphatase catalytic subunit 1): inferred by curator [ORegAnno]; PMID 15933209, 26578589
- MRPL36 (mitochondrial ribosomal protein L36): chromatin immunoprecipitation assay, inferred by curator [GTRD, TRRUST]; PMID 23108394, 29087512, 27924024
- VEGFB (vascular endothelial growth factor B): inferred by curator [TRRUST]; PMID 21860419, 29087512
- FZR1 (fizzy and cell division cycle 20 related 1): chromatin immunoprecipitation assay, inferred by curator [GTRD, ReMap, TRRUST]; PMID 21311221, 29087512, 29126285, 27924024
- PDGFA (platelet derived growth factor subunit A): inferred by curator [ORegAnno]; PMID 26578589, 25869208
- SLC2A2 (solute carrier family 2 member 2): chromatin immunoprecipitation assay, inferred by curator [GTRD, ORegAnno]; PMID 15933209, 26578589, 27924024
- APOE (apolipoprotein E): inferred by curator [TRRUST]; PMID 29087512, 11229886
- ESR1 (estrogen receptor 1): chromatin immunoprecipitation assay, inferred by curator [GTRD, IntAct_via_DoRothEA, ReMap, TFe_via_DoRothEA]; PMID 16809346, 29126285, 22458515, 24234451, 27924024
- CCNB1 (cyclin B1): chromatin immunoprecipitation assay, inferred by curator [GTRD, ReMap, TFe_via_DoRothEA, TRRUST]; PMID 29126285, 22458515, 19276163, 27924024, 29087512
- CDH1 (cadherin 1): chromatin immunoprecipitation assay, inferred by curator [GTRD, TRRUST]; PMID 21311221, 29087512, 27924024
